# nadph

Organism: Homo sapiens
Source: Harmonizome dataset Phosphosite Textmining Biological Term Annotations
Set type: biological term
Association: protein-biological term associations by occurrence of biological term in abstracts of publications describing phosphosite on protein
Measurement: association by text-mining

Genes (59):
ADD1, AKT1, CAV1, CDK1, CEBPA, CYBA, DUOX1, EGFR, EIF4EBP1, FYN, G6PD, GRIN2B, HVCN1, ING1, IRF3, JAK1, JAK2, KCNAB2, KDR, LCK, MAP2K1, MAP2K2, MAP2K6, MAP3K5, MAPK1,
MAPK3, MARCKS, MBP, NCF1, NCF4, NFKBIA, NOS1, NOS3, NOX5, NOXA1, PAK1, PAK2, PDE4D, PDGFRB, PDPK1, PGAM1, PRDX6, PRKAA1, PRKCA, PRKCD, PRKCG, PRKCZ, PTK2B, RB1, RELA,
S100A9, SCN5A, SH3PXD2B, SRC, SSH1, STAT1, STAT3, TP53, YES1
